Organism: Homo sapiens
Source: Rat Genome Database disease ontology annotations
Evidence codes: EXP inferred from experiment; IAGP association of genotype and phenotype; IDA direct assay; IEP expression pattern; IMP mutant phenotype; ISO sequence orthology; ISS sequence or structural similarity

Genes annotated directly (47):
- BRIP1 (BRCA1 interacting DNA helicase 1): IEP PMID:25391381
- VIP (vasoactive intestinal peptide): EXP from CTD PMID:16289943; ISO PMID:19037032
- DBN1 (drebrin 1): IEP PMID:12009525
- SLC19A1 (solute carrier family 19 member 1): EXP from CTD PMID:16845273
- MIR802 (microRNA 802): EXP from CTD PMID:29403643
- RCAN1 (regulator of calcineurin 1): EXP from CTD PMID:15906378
- SRSF4 (serine and arginine rich splicing factor 4): IEP PMID:16847874
- BNIP1 (BCL2 interacting protein 1): IEP PMID:15716609
- ACTR1A (actin related protein 1A): IEP PMID:11829462
- NTF3 (neurotrophin 3): EXP from CTD PMID:16289943
- COL11A2 (collagen type XI alpha 2 chain): IAGP from ClinVar PMID:28492532
- GATA1 (GATA binding protein 1): IAGP from ClinVar PMID:16783379
- MIR155 (microRNA 155): EXP from CTD PMID:29403643
- ARPC4 (actin related protein 2/3 complex subunit 4): IEP PMID:12054546
- ALMS1 (ALMS1 centrosome and basal body associated protein): IAGP from ClinVar PMID:28492532
- SOD1 (superoxide dismutase 1): EXP from CTD PMID:11181815; IMP PMID:15464862
- KCNJ6 (potassium inwardly rectifying channel subfamily J member 6): ISO PMID:22178330
- GDI2 (GDP dissociation inhibitor 2): IEP PMID:11771757
- PRDX6 (peroxiredoxin 6): EXP from CTD PMID:11771762
- MTHFR (methylenetetrahydrofolate reductase): EXP from CTD PMID:16353284 | susceptibility, IAGP PMID:16489479
- TIMP1 (TIMP metallopeptidase inhibitor 1): IEP PMID:24519975
- HSPD1 (heat shock protein family D (Hsp60) member 1): IEP PMID:12515899
- ERCC3 (ERCC excision repair 3, TFIIH core complex helicase subunit): IEP PMID:10328528
- MMP9 (matrix metallopeptidase 9): IDA PMID:24519975
- S100B (S100 calcium binding protein B): EXP from CTD PMID:12888777
- GART (phosphoribosylglycinamide formyltransferase, phosphoribosylglycinamide synthetase, phosphoribosylaminoimidazole synthetase): IEP PMID:9328467
- RELN (reelin): IEP PMID:20025970
- ERCC2 (ERCC excision repair 2, TFIIH core complex helicase subunit): IEP PMID:9714461
- MIR99A (microRNA 99a): EXP from CTD PMID:29403643
- DYRK1A (dual specificity tyrosine phosphorylation regulated kinase 1A): IEP PMID:18658135; IEP PMID:18696092; ISS from MouseDO | treatment, ISO PMID:23220201; ISO PMID:28647555
- MIR125B2 (microRNA 125b-2): EXP from CTD PMID:29403643
- PRDX2 (peroxiredoxin 2): EXP from CTD PMID:11771762
- HNMT (histamine N-methyltransferase): IEP PMID:11880199
- MTHFD1 (methylenetetrahydrofolate dehydrogenase, cyclohydrolase and formyltetrahydrofolate synthetase 1): IEP PMID:15068241 | susceptibility, IAGP PMID:25671679
- CTSS (cathepsin S): IEP PMID:7717452
- SNAP25 (synaptosome associated protein 25): IDA PMID:12499044
- CALCA (calcitonin related polypeptide alpha): EXP from CTD PMID:16289943
- TUBA1A (tubulin alpha 1a): IEP PMID:21262400
- RPLP0 (ribosomal protein lateral stalk subunit P0): ISO PMID:25261685
- PCNT (pericentrin): IEP PMID:22552340; IEP PMID:23979692
- FABP3 (fatty acid binding protein 3): IEP PMID:15068254
- IGFBP3 (insulin like growth factor binding protein 3): IEP PMID:9469274
- MIRLET7C (microRNA let-7c): EXP from CTD PMID:29403643
- CXCL8 (C-X-C motif chemokine ligand 8): EXP from CTD PMID:16289943
- NAPB (NSF attachment protein beta): IEP PMID:11244216
- GSTM2 (glutathione S-transferase mu 2): EXP from CTD PMID:11771762
- MYL7 (myosin light chain 7): ISO PMID:12083776

Shown not to apply (1):
- MTHFD1 : no association, IAGP PMID:22339736

Further genes annotated to more specific terms (9):
- CTCF (CCCTC-binding factor)
- DCAF7 (DDB1 and CUL4 associated factor 7)
- EZH2 (enhancer of zeste 2 polycomb repressive complex 2 subunit)
- JAK1 (Janus kinase 1)
- KANSL1 (KAT8 regulatory NSL complex subunit 1)
- NRAS (NRAS proto-oncogene, GTPase)
- RAD21 (RAD21 cohesin complex component)
- STAG2 (STAG2 cohesin complex component)
- TP53 (tumor protein p53)

Disease: Down syndrome
A chromosomal duplication syndrome that is characterized by flat-looking facial features and weak muscle tone (hypotonia) in infancy and is caused by trisomy of all or a critical portion of chromosome 21 and is associated with intellectual disability.
Identifier: DOID:14250
Synonyms: 47,XX,+21; 47,XY,+21; complete trisomy 21 syndrome; Down's syndrome; Down's syndrome - trisomy 21; Downs syndrome
Parent terms: is a intellectual disability; is a Trisomy; is a Multiple Abnormalities
Child terms with annotated genes: transient myeloproliferative syndrome (1); myeloid leukemia associated with Down Syndrome (10)
